SLC25A47 (Homo sapiens): relations recorded in curated interaction databases

SLC25A47 interacts with ANKRD40 (BioGRID) [PMID 33961781]; C1QA (BioGRID) [PMID 21988832]; DIABLO (BioGRID) [PMID 21988832]; OGA (BioGRID) [PMID 33961781]; RPSA2 (BioGRID) [PMID 33961781].